# NTRK2 activates RAC1

Organism: Homo sapiens
Source: miEAA, miRPathDB Reactome mature

microRNAs (1):
hsa-miR-22-3p
